Gene list: PMC10115638-41591 2023 2255 MOESM4 ESM.xlsx-HGG MYCN deletions-Extended Data Table 2 Significant Regions Of DNA Copy-Number Alterations By DNA Methylation Class MYCN
Species: Homo sapiens
Database: Enrichr library Rummagene transcription factors
Study: PMC10115638
Set type: gene sets mined from supplementary tables of open-access papers
Resource: https://rummagene.com/

Genes (37):
- KRT10 (keratin 10)
- KRT12 (keratin 12)
- KRT20 (keratin 20)
- KRT222 (keratin 222)
- KRT23 (keratin 23)
- KRT24 (keratin 24)
- KRT25 (keratin 25)
- KRT26 (keratin 26)
- KRT27 (keratin 27)
- KRT28 (keratin 28)
- KRT39 (keratin 39)
- KRT40 (keratin 40)
- KRTAP1-1 (keratin associated protein 1-1)
- KRTAP1-3 (keratin associated protein 1-3)
- KRTAP1-4 (keratin associated protein 1-4)
- KRTAP1-5 (keratin associated protein 1-5)
- KRTAP2-1 (keratin associated protein 2-1)
- KRTAP2-2 (keratin associated protein 2-2)
- KRTAP2-3 (keratin associated protein 2-3)
- KRTAP2-4 (keratin associated protein 2-4)
- KRTAP3-1 (keratin associated protein 3-1)
- KRTAP3-3 (keratin associated protein 3-3)
- KRTAP4-1 (keratin associated protein 4-1)
- KRTAP4-11 (keratin associated protein 4-11)
- KRTAP4-12 (keratin associated protein 4-12)
- KRTAP4-3 (keratin associated protein 4-3)
- KRTAP4-5 (keratin associated protein 4-5)
- KRTAP4-6 (keratin associated protein 4-6)
- KRTAP4-7 (keratin associated protein 4-7)
- KRTAP9-2 (keratin associated protein 9-2)
- KRTAP9-3 (keratin associated protein 9-3)
- KRTAP9-4 (keratin associated protein 9-4)
- KRTAP9-6 (keratin associated protein 9-6)
- KRTAP9-7 (keratin associated protein 9-7)
- KRTAP9-8 (keratin associated protein 9-8)
- KRTAP9-9 (keratin associated protein 9-9)
- SMARCE1 (SWI/SNF related BAF chromatin remodeling complex subunit E1)
